# apolipoprotein receptor binding

Organism: Sus scrofa
Source: Gene Ontology annotations
Aspect: molecular function
Evidence codes: IEA electronic annotation

Binding to an apolipoprotein receptor.

Genes annotated directly (1):
- PCSK9 (proprotein convertase subtilisin/kexin type 9): enables, IEA

Further genes annotated to more specific terms (3):
- CDC42 (cell division cycle 42)
- NR1H2 (nuclear receptor subfamily 1 group H member 2)
- ABCA12 (ATP binding cassette subfamily A member 12)

Identifier: GO:0034190
Parent terms: is a signaling receptor binding
Child terms with annotated genes: apolipoprotein A-I receptor binding (3)
